Organism: Mus musculus
Source: Gene Ontology annotations
Aspect: cellular component
Further genes annotated only to more specific terms: 578
Evidence codes: EXP inferred from experiment; IBA biological aspect of ancestor; IDA direct assay; IEA electronic annotation; IEP expression pattern; IMP mutant phenotype; IPI physical interaction; ISO sequence orthology; ISS sequence or structural similarity; NAS non-traceable author statement; TAS traceable author statement

Genes annotated directly (184):
- Aak1: is active in, IBA; ISO | located in, ISS; IEA
- Amph: is active in, IDA (part of neocortex) PMID:11879655
- Ano1: located in, EXP PMID:23840801; IEA
- Ap1g1: is active in, IDA (part of hippocampal formation) PMID:20203623
- Ap1s1: is active in, IDA (part of hippocampal formation) PMID:20203623
- Ap3b2: is active in, IDA (part of hippocampal formation) PMID:24133283
- Ap3d1: is active in, IDA (part of hippocampal formation) PMID:20089890; IDA (part of striatum) PMID:20089890
- App: colocalizes with, ISO
- Arhgap44: located in, EXP PMID:23739967; IEA; ISO
- Arpc2: is active in, IDA (part of hippocampal formation) PMID:34269176
- Atcay: located in, EXP PMID:17157273; IEA; ISO
- Bace1: is active in, IDA (part of hippocampal mossy fiber to CA3 synapse) PMID:23820808
- Bdnf: is active in, IDA PMID:23750231
- Begain (brain-enriched guanylate kinase-associated): located in, IDA (part of neuron; part of substantia gelatinosa) PMID:27785460
- Bin1: is active in, IDA (part of glutamatergic synapse; part of cerebral cortex) PMID:30967682
- Bsn: located in, IDA PMID:24554721; IDA PMID:31787876
- Btbd8: located in, EXP PMID:29262337; IEA
- C1ql1: located in, IDA (part of cerebellum molecular layer) PMID:25611509
- C9orf72: located in, IDA PMID:31651360; IEA
- Cabp4: located in, EXP PMID:15452577; IEA
- Cacnb1 (calcium channel, voltage-dependent, beta 1 subunit): is active in, IDA (part of hippocampal formation) PMID:19996312; IMP (part of hippocampal formation) PMID:19996312
- Cadps2: is active in, IDA (part of parallel fiber to Purkinje cell synapse) PMID:14715936
- Cap1: is active in, IDA (part of glutamatergic synapse; part of hippocampal formation) PMID:36264429; IMP (part of glutamatergic synapse; part of hippocampal formation) PMID:36264429
- Cd47: is active in, IDA (part of glutamatergic synapse; part of retina) PMID:30308165; IDA (part of glutamatergic synapse; part of dorsal plus ventral thalamus) PMID:30308165; IMP (part of glutamatergic synapse; part of retina) PMID:30308165; IMP (part of glutamatergic synapse; part of dorsal plus ventral thalamus) PMID:30308165
- Cdk5r2: is active in, IDA PMID:10923673; IEP PMID:10923673
- Chrna7: located in, TAS PMID:19118188
- Cnrip1: is active in, IDA (part of glutamatergic synapse; part of hippocampal formation) PMID:25772509; IDA (part of GABA-ergic synapse; part of hippocampal formation) PMID:25772509
- Cntn6: is active in, IDA (part of parallel fiber to Purkinje cell synapse) PMID:19672956; IEP (part of parallel fiber to Purkinje cell synapse) PMID:19672956
- Cntnap2: is active in, IDA PMID:32675284; IMP PMID:32675284
- Cplx1: is active in, IDA PMID:26019341; ISO; IEA | located in, EXP PMID:7635198; IEA; ISO
- Cplx2: is active in, IDA PMID:26019341; ISO; IEA | located in, ISS; IEA; ISO
- Crmp1: is active in, IDA (part of cerebral cortex) PMID:18003833; IEP (part of cerebral cortex) PMID:18003833
- Cyp46a1: located in, IDA PMID:16505352; IEA
- Cyth2: is active in, IDA PMID:30151872
- Dgkq: is active in, IDA (part of glutamatergic synapse; part of hippocampal formation) PMID:26748701; IDA (part of forebrain) PMID:26748701; IEP (part of glutamatergic synapse; part of hippocampal formation) PMID:26748701; IEP (part of forebrain) PMID:26748701
- Disc1: is active in, IEA; ISO
- Dnajc5: is active in, IDA PMID:21151134; IDA (part of cerebral cortex) PMID:21151134; IEP PMID:21151134; IEP (part of cerebral cortex) PMID:21151134; 3 more
- Dnm3: is active in, IDA (part of spinal cord) PMID:21689597
- Dnmbp (dynamin binding protein): located in, ISS; ISO
- Dstn: is active in, IDA (part of glutamatergic synapse; part of hippocampal formation) PMID:22046357
- Dvl1: is active in, IDA (part of hippocampal formation) PMID:16818724; IMP (part of hippocampal formation) PMID:16818724
- Epha3: is active in, IDA (part of GABA-ergic synapse; part of cerebral cortex) PMID:22275477
- Eps15l1: is active in, IDA (part of hippocampal formation) PMID:30692166; IEP (part of hippocampal formation) PMID:30692166; IMP (part of hippocampal formation) PMID:30692166
- Fbxo45: is active in, IDA (part of glutamatergic synapse; part of hippocampal formation) PMID:19996097
- Fmr1: located in, IDA PMID:19193898
- Gabbr1: located in, IDA (part of olfactory bulb glomerular layer) PMID:21144999
- Gad1: is active in, IDA (part of GABA-ergic synapse; part of amygdala) PMID:21584649; IMP (part of GABA-ergic synapse; part of amygdala) PMID:21584649
- Gad2: is active in, ISO | located in, ISO
- Git1: is active in, IDA PMID:26637799 | located in, ISS; IEA; ISO
- Git2: is active in, IDA PMID:26637799
- Gnb5: is active in, IDA (part of cerebellum) PMID:27965545
- Grap: located in, ISS
- Gria1: located in, IDA PMID:31651360; IEA
- Grk2: is active in, ISO | located in, ISS; IEA; ISO
- Grk3: is active in, ISO | located in, ISS; IEA; ISO
- Hip1 (huntingtin interacting protein 1): is active in, IBA; ISO | located in, IEA; ISO
- Hspa8: is active in, IDA PMID:21151134; IDA (part of brain) PMID:21151134; IEP PMID:21151134; IEP (part of brain) PMID:21151134; 5 more
- Kcna1: located in, EXP PMID:21233214; IEA
- Kcnj6: is active in, IDA (part of hippocampal formation) PMID:23804514
- Kcnj8: is active in, IDA PMID:17883401
- Kif1b: is active in, IDA PMID:22945799
- Kif2c: is active in, IDA (part of glutamatergic synapse; part of hippocampal formation) PMID:35138249; IEP (part of glutamatergic synapse; part of hippocampal formation) PMID:35138249
- Lingo1: is active in, IDA (part of glutamatergic synapse; part of hippocampal formation) PMID:31171447
- Lrfn2: is active in, IDA (part of hippocampal formation) PMID:31368584
- Mgll: is active in, IDA (part of parallel fiber to Purkinje cell synapse) PMID:22783023; ISO
- Mme: located in, IEA; ISO
- Napepld: is active in, IDA PMID:18234884; IDA (part of hippocampal mossy fiber to CA3 synapse) PMID:18234884
- Nptx2: is active in, IDA (part of spinal cord) PMID:35501343
- Npy5r (neuropeptide Y receptor Y5): is active in, IDA (part of GABA-ergic synapse; part of cerebellum) PMID:22190627
- Ophn1 (oligophrenin 1): is active in, ISO; IEA | located in, EXP PMID:21874017; IEA
- Pfn2: is active in, IDA (part of Schaffer collateral - CA1 synapse) PMID:17541406
- Pianp: is active in, IMP PMID:31511635
- Ppfia4: is active in, IDA (part of parallel fiber to Purkinje cell synapse) PMID:21618222; IDA (part of glutamatergic synapse; part of cerebellum) PMID:21618222
- Praf2: is active in, IDA (part of glutamatergic synapse; part of ventral tegmental area) PMID:26645984; IDA (part of GABA-ergic synapse; part of ventral tegmental area) PMID:26645984
- Prkaca: is active in, ISO | located in, ISO
- Prkn: is active in, ISO | located in, EXP PMID:11122330; IEA; ISO
- Prrt2: located in, IDA PMID:27052163; IDA PMID:29056747
- Prss12: is active in, IDA (part of Schaffer collateral - CA1 synapse) PMID:18230682; IDA (part of glutamatergic synapse; part of cerebral cortex) PMID:18230682; IDA (part of glutamatergic synapse; part of hippocampal formation) PMID:18230682; IEA; 1 more | located in, IEA
- Prune2: is active in, IDA (part of glutamatergic synapse; part of cerebral cortex) PMID:23059019; IMP (part of glutamatergic synapse; part of cerebral cortex) PMID:23059019
- Ptk2b: is active in, IDA (part of glutamatergic synapse; part of hippocampal formation) PMID:28555636
- Rab1a: is active in, ISO | located in, ISO
- Rab3a: located in, IDA PMID:31651360; IEA
- Rgs7: is active in, IDA (part of cerebellum) PMID:27965545
- Rgs7bp: is active in, IDA (part of cerebellum) PMID:27965545
- Rnf216: is active in, IBA; ISO
- Rogdi: is active in, ISO; IEA | located in, ISS; IEA
- Rpl10: is active in, NAS PMID:16452087
- Rpl10a: is active in, NAS PMID:16452087
- Rpl12 (ribosomal protein L12): is active in, NAS PMID:25211037
- Rpl13: is active in, NAS PMID:25211037
- Rpl13a: is active in, NAS PMID:25211037
- Rpl14: is active in, NAS PMID:25211037
- Rpl15: is active in, NAS PMID:25211037
- Rpl17: is active in, NAS PMID:25211037
- Rpl22: is active in, IDA PMID:27321671; IDA (part of glutamatergic synapse; part of retina) PMID:27321671; IMP PMID:27321671; IMP (part of glutamatergic synapse; part of retina) PMID:27321671
- Rpl23: is active in, NAS PMID:25211037
- Rpl23a: is active in, NAS PMID:25211037
- Rpl24: is active in, NAS PMID:16452087
- Rpl26: is active in, NAS PMID:25211037
- Rpl27: is active in, NAS PMID:25211037
- Rpl27a: is active in, NAS PMID:25211037
- Rpl28: is active in, NAS PMID:25211037
- Rpl29: is active in, NAS PMID:16452087
- Rpl32: is active in, NAS PMID:25211037
- Rpl34: is active in, NAS PMID:25211037
- Rpl35: is active in, NAS PMID:25211037
- Rpl35a: is active in, NAS PMID:25211037
- Rpl36: is active in, NAS PMID:16452087
- Rpl36a: is active in, NAS PMID:25211037
- Rpl37: is active in, NAS PMID:16452087
- Rpl37a (ribosomal protein L37a): is active in, NAS PMID:25211037
- Rpl38: is active in, NAS PMID:16452087
- Rpl4: is active in, NAS PMID:16452087
- Rpl5: is active in, NAS PMID:16635246
- Rpl6: is active in, NAS PMID:16635246
- Rpl7: is active in, NAS PMID:16452087
- Rpl7a: is active in, NAS PMID:16452087
- Rpl8: is active in, NAS PMID:16452087
- Rpl9: is active in, NAS PMID:16452087
- Rplp2: is active in, NAS PMID:16452087
- Rps10: is active in, NAS PMID:25211037
- Rps11: is active in, NAS PMID:25211037
- Rps12: is active in, NAS PMID:25211037
- Rps14: is active in, NAS PMID:25211037
- Rps15a: is active in, NAS PMID:25211037
- Rps16: is active in, NAS PMID:25211037
- Rps24: is active in, NAS PMID:25211037
- Rps26: is active in, NAS PMID:25211037
- Rps27: is active in, EXP PMID:23071613; EXP (part of cerebral cortex) PMID:23071613; IDA PMID:23071613; IDA (part of cerebral cortex) PMID:23071613; 3 more
- Rps27a: is active in, NAS PMID:25211037
- Rps28: is active in, NAS PMID:25211037
- Rps5: is active in, NAS PMID:25211037
- S1pr1: is active in, IDA (part of cerebral cortex) PMID:35781853; IEP (part of cerebral cortex) PMID:35781853 | located in, IEA
- S1pr2: is active in, IDA (part of cerebral cortex) PMID:35781853; IEP (part of cerebral cortex) PMID:35781853 | located in, IEA
- S1pr3: is active in, IDA (part of cerebral cortex) PMID:35781853; IEP (part of cerebral cortex) PMID:35781853 | located in, IEA
- S1pr4: is active in, IDA (part of cerebral cortex) PMID:35781853; IEP (part of cerebral cortex) PMID:35781853 | located in, IEA
- S1pr5: is active in, IDA (part of cerebral cortex) PMID:35781853; IEP (part of cerebral cortex) PMID:35781853 | located in, IEA
- Sema7a: is active in, IDA (part of GABA-ergic synapse; part of dorsal plus ventral thalamus) PMID:25201975
- Septin3: is active in, IDA PMID:35932293; ISO | located in, IDA PMID:18809578
- Septin5: is active in, IDA (part of globus pallidus) PMID:11064363; IDA (part of dorsal plus ventral thalamus) PMID:11064363 | located in, IDA PMID:18809578
- Septin6: is active in, IDA (part of cerebellum) PMID:11064363; IDA (part of olfactory bulb) PMID:11064363
- Septin8: is active in, ISO | located in, ISS; IEA | part of, ISS
- Sgip1: is active in, IDA (part of hippocampal formation) PMID:31053155; IMP (part of hippocampal formation) PMID:31053155; ISO
- Sh3gl1: is active in, IBA; ISO
- Sh3gl2: is active in, IBA | located in, ISS; IEA; ISO
- Sh3gl3: is active in, IBA | located in, ISO
- Slc17a6: located in, IDA PMID:29465786
- Slc24a2: is active in, IDA (part of hippocampal formation) PMID:26410028
- Slc2a1: located in, IDA PMID:30335140
- Slc32a1: located in, EXP PMID:19052203; IEA; ISO
- Slc4a10: located in, EXP PMID:23056253; EXP PMID:26136660; EXP PMID:37459438; IEA
- Slc4a8: located in, IDA (part of glutamatergic synapse; part of hippocampal formation) PMID:21593314; ISO; IEA
- Slc6a1: located in, EXP PMID:15234345; IEA
- Slc6a17: located in, EXP PMID:25704603; IEA
- Slc8a2: is active in, IBA | located in, IEA; ISO
- Smcr8: located in, IDA PMID:31651360; IEA
- Snx1: located in, IDA (part of hippocampal neuron) PMID:24261326
- Sphk1 (sphingosine kinase 1): is active in, IEA; ISO | located in, IDA PMID:24929359
- Sptbn2: is active in, IDA (part of cerebellum) PMID:3531427
- Srcin1: is active in, IDA PMID:29161354; ISO | located in, ISS; IEA
- Stx1b: located in, IMP (part of hippocampal neuron) PMID:18703708
- Stx3: is active in, IEA; ISO
- Stxbp5: is active in, IDA (part of hippocampal formation) PMID:28746398; ISO
- Sumo2: is active in, IDA (part of hippocampal mossy fiber to CA3 synapse) PMID:37009224; IDA (part of GABA-ergic synapse; part of hippocampal formation) PMID:37009224; IEP (part of hippocampal mossy fiber to CA3 synapse) PMID:37009224; IEP (part of GABA-ergic synapse; part of hippocampal formation) PMID:37009224
- Sv2a: located in, EXP PMID:12209837; IEA
- Syn1: located in, IDA PMID:27759003; ISS; IEA; ISO
- Synj1: is active in, IBA; ISO | located in, IEA; ISO
- Synj2: is active in, IBA; ISO | located in, ISS; IEA
- Syp: located in, IDA PMID:31787876
- Syt10: is active in, IDA (part of glutamatergic synapse; part of olfactory bulb) PMID:28683263
- Syt12: located in, ISO; IEA
- Syt4 (synaptotagmin IV): located in, NAS (part of hippocampal neuron) PMID:19448629
- Thy1: is active in, IDA (part of glutamatergic synapse; part of cerebral cortex) PMID:11086982; IDA (part of glutamatergic synapse; part of hippocampal formation) PMID:11086982; IMP (part of glutamatergic synapse; part of cerebral cortex) PMID:11086982; IMP (part of glutamatergic synapse; part of hippocampal formation) PMID:11086982
- Tprg1l: is active in, IPI with Tprg1l PMID:31787876 | located in, IDA PMID:31787876
- Trpc5: is active in, IDA PMID:17928293
- Uba52: is active in, NAS PMID:16452087
- Ube2m: is active in, IDA (part of hippocampal formation) PMID:25581363; IEP (part of hippocampal formation) PMID:25581363
- Unc13a (unc-13 homolog A): located in, IDA (part of efferent neuron; part of organ of Corti) PMID:25609709
- Unc13b: is active in, IDA PMID:23658173 | located in, IDA (part of glutamatergic synapse; part of medial nucleus of trapezoid body; adjacent to presynaptic active zone; part of calyx of Held) PMID:23658173
- Unc13c: is active in, IDA PMID:23658173 | located in, IDA (part of glutamatergic synapse; part of medial nucleus of trapezoid body; adjacent to presynaptic active zone; part of calyx of Held) PMID:23658173
- Vps35: is active in, IDA (part of hippocampal formation) PMID:29445238
- Vps52 (VPS52 GARP complex subunit): is active in, IDA (part of hippocampal formation) PMID:32473257
- Ywhah: is active in, IDA (part of glutamatergic synapse; part of cerebellum) PMID:15543142
- Zfp804a: located in, ISO; IEA

Genes annotated directly: is active in, ISO (56):
Vapb, Gnaq, Septin9, Epb41l1, Rab1b, Itpr1, Vamp1, Snapin, Tln2, Tnik, Ppfibp2, Sipa1l2, Itpr3, Pfn1, Ntrk2, Napb, Rtn3, Rps6, Septin4, Appl1, Rab8b, Apbb1ip, Cask, Shh, Capn1,
Rnf34, Nos1ap, Grb2, Slc9a6, Exoc7, Gna11, Map1lc3b, Srpk2, Sdcbp, Rapgef4, Mrtfa, Rnf138, Ptn, Daam1, Ptprn2, Cdk5r1, Dpysl2, Septin2, Sgta, Dcx, Kalrn, Ywhag, Cd44, Apbb1, Cadps,
Rab6b, Gipc1, Rtn4r, Vps16, Rab6a, Mrtfb

Genes annotated directly: located in, ISO (15):
- Rab2b (RAB2B, member RAS oncogene family)
- Stxbp1 (syntaxin binding protein 1)
- Kif1a (kinesin family member 1A)
- Cdk5 (cyclin dependent kinase 5)
- Syt11 (synaptotagmin XI)
- Grip1 (glutamate receptor interacting protein 1)
- Snca (synuclein, alpha)
- Ppp3cc (protein phosphatase 3, catalytic subunit, gamma isoform)
- Drd4 (dopamine receptor D4)
- Ube2l3 (ubiquitin-conjugating enzyme E2L 3)
- Bcl2l1 (BCL2-like 1)
- Slc1a1 (solute carrier family 1 (neuronal/epithelial high affinity glutamate transporter, system Xag), member 1)
- Gria2 (glutamate receptor, ionotropic, AMPA2 (alpha 2))
- Baiap2 (brain-specific angiogenesis inhibitor 1-associated protein 2)
- Whrn (whirlin)

Genes annotated directly: is active in, ISO; IEA (27):
- Slc2a4 (solute carrier family 2 (facilitated glucose transporter), member 4)
- Rab33b (RAB33B, member RAS oncogene family)
- Vps18 (VPS18 CORVET/HOPS core subunit)
- Necap1 (NECAP endocytosis associated 1)
- Napa (N-ethylmaleimide sensitive fusion protein attachment protein alpha)
- Gap43 (growth associated protein 43)
- Scrn1 (secernin 1)
- Itga2 (integrin alpha 2)
- Kif21a (kinesin family member 21A)
- Ppp1cc (protein phosphatase 1 catalytic subunit gamma)
- Flot1 (flotillin 1)
- Gpm6a (glycoprotein m6a)
- Rmdn3 (regulator of microtubule dynamics 3)
- Ston2 (stonin 2)
- Slc29a1 (solute carrier family 29 (nucleoside transporters), member 1)
- Necab2 (N-terminal EF-hand calcium binding protein 2)
- Dbnl (drebrin-like)
- Shroom4 (shroom family member 4)
- Cacnb4 (calcium channel, voltage-dependent, beta 4 subunit)
- Snx9 (sorting nexin 9)
- Faah (fatty acid amide hydrolase)
- Ddn (dendrin)
- Apba2 (amyloid beta precursor protein binding family A member 2)
- Rabac1 (Rab acceptor 1 (prenylated))
- Arf6 (ARF GTPase 6)
- Arfgef2 (ARF guanine nucleotide exchange factor 2)
- Ppp1ca (protein phosphatase 1 catalytic subunit alpha)

Genes annotated directly: located in, IEA (67):
Adcy1, Adora2b, Adrb2, Ap1s2, Atg7, Baiap3, Best1, Bltp1, Cacna1a, Cacna1b, Cacna1e, Cacnb2, Calm1, Calm2, Calm3, Calml3, Capn2, Cd24a, Cdh2, Chrd, Chrna1, Chrna2, Chrna3, Chrna5, Chrnb3,
Cln8, Crh, Diaph1, Dnm2, Doc2g, Efr3a, Fbxl20, Fcho1, Fcho2, Fxr1, Fxr2, Grin3a, Grn, Gsk3b, Kcnj10, Lin7a, Lin7b, Lin7c, Myo5b, Nf1, Nlgn1, Nlgn3, Nog, Nr4a1, Nrn1,
Pak1, Pdzd11, Plekhg5, Pnoc, Reln, Rph3al, Slc22a1, Slc22a3, Slc29a4, Slc5a7, Snap23, Stx4a, Stxbp2, Stxbp3, Usp5, Wnt7a, Xbp1

Genes annotated directly: located in, ISS; IEA; ISO (10):
Cnr1, Dgki, Dlg4, Dnm1, Hap1, Htr2a, Mettl5, Pdlim5, Scrib, Tbc1d24

Complexes and other annotated entities (2):
- Neuronal AP-3 Adaptor complex, sigma3a variant: located in, IEA
- Neuronal AP-3 Adaptor complex, sigma3b variant: located in, IEA

GO term: presynapse
The part of a synapse that is part of the presynaptic cell.
Identifier: GO:0098793
Synonyms: presynaptic terminal
Parent terms: is a cellular anatomical structure; part of synapse
Child terms with annotated genes: synaptic vesicle (309); presynaptic membrane (277); terminal bouton (99); axon terminus (219); presynaptic active zone (142); presynaptic endosome (12); presynaptic endocytic zone (17); presynaptic cytosol (51); presynaptic cytoskeleton (7)
